# congenital myopathy 27

Organism: Danio rerio
Source: Alliance of Genome Resources disease annotations
Evidence codes: IEA electronic annotation

A congenital myopathy characterized by exercise intolerance and early fatigue that has material basis in homozygous or compound heterozygous mutation in the PACSIN3 gene on chromosome 11p11.

Associated genes (1):
- pacsin3 (protein kinase C and casein kinase substrate in neurons 3): implicated via orthology, IEA based on PACSIN3 (Hsa)

Identifier: DOID:0061258
Synonyms: CMYO27
Parent terms: is a autosomal recessive disease; is a congenital myopathy
